# myopathy, lactic acidosis, and sideroblastic anemia 2

Organism: Mus musculus
Source: Alliance of Genome Resources disease annotations
Evidence codes: IEA electronic annotation

A myopathy, lactic acidosis, and sideroblastic anemia characterized by marked phenotypic variablity in time of onset and severity of symptoms that has material basis in homozyous or compound heterozygous mutation in YARS2 on 12p11.21.

Associated genes (1):
- Yars2 (tyrosyl-tRNA synthetase 2 (mitochondrial)): implicated via orthology, IEA based on YARS2 (Hsa)

Identifier: DOID:0111186
Synonyms: MLASA2; YARS2-RELATED CONDITION; YARS2-RELATED DISORDERS
Parent terms: is a myopathy, lactic acidosis, and sideroblastic anemia
